PD227705
Homo sapiens, Probes & Drugs

Targets (4):
- AMPC: biochemical pActivity 4.05
- NOD1 (nucleotide binding oligomerization domain containing 1): biochemical pActivity 5.34
- RORC (RAR related orphan receptor C): biochemical pActivity 4.45
- TNF (tumor necrosis factor): biochemical pActivity 4.99
